Lung fibrosis
Homo sapiens, miEAA, MNDR precursor

microRNAs (3):
hsa-mir-21 hsa-mir-214 hsa-mir-326
